# G54600FO

Organism: Homo sapiens
Source: Harmonizome dataset GlyGen Glycosylated Proteins
Set type: glycan
Association: protein-ligand (chemical) associations curated from protein association studies
Measurement: association by literature curation

Genes (13):
KLK3, IGHG4, PTPRZ1, LAMP1, IGHG1, PPP6R3, IGHM, IGHA2, COL6A2, COL12A1, ACE2, SERPINA6, IGHG2

Link: https://glygen.org/glycan/G54600FO
